# Canonical and Non-Canonical TGF-B signaling

Organism: Homo sapiens
Source: miEAA, miRPathDB WikiPathways mature

microRNAs (46):
- hsa-miR-888-5p
- hsa-miR-19a-3p
- hsa-miR-29b-3p
- hsa-miR-128-3p
- hsa-miR-6072
- hsa-miR-300
- hsa-miR-98-3p
- hsa-miR-145-5p
- hsa-miR-449b-5p
- hsa-miR-135b-5p
- hsa-miR-4666a-3p
- hsa-miR-452-5p
- hsa-miR-27b-3p
- hsa-miR-590-5p
- hsa-miR-125a-5p
- hsa-let-7f-2-3p
- hsa-miR-130a-3p
- hsa-miR-4280
- hsa-miR-323a-3p
- hsa-let-7f-1-3p
- hsa-miR-18a-5p
- hsa-let-7a-3p
- hsa-miR-141-3p
- hsa-miR-1185-2-3p
- hsa-miR-381-3p
- hsa-miR-203a-3p
- hsa-miR-205-5p
- hsa-miR-146a-5p
- hsa-miR-574-3p
- hsa-miR-34c-5p
- hsa-miR-106a-5p
- hsa-miR-17-5p
- hsa-miR-6891-3p
- hsa-miR-1185-1-3p
- hsa-miR-449a
- hsa-miR-34a-3p
- hsa-miR-200a-3p
- hsa-miR-182-5p
- hsa-miR-23b-5p
- hsa-miR-27a-3p
- hsa-miR-204-5p
- hsa-miR-199a-5p
- hsa-miR-29b-1-5p
- hsa-miR-200b-3p
- hsa-miR-4480
- hsa-let-7b-3p
